primary hyperoxaluria type 1
Mus musculus, Rat Genome Database disease ontology annotations

A primary hyperoxaluria characterized by failure to transaminate glyoxylate resulting in accumulation of calcium oxalate in various tissues that has material basis in homozygous or compound heterozygous mutation in the AGXT gene on chromosome 2q37.3.

Identifier: DOID:0111670
Synonyms: alanine-glyoxylate aminotransferase deficiency; glycolic aciduria; Hepatic AGT Deficiency; HP1; Oxalosis 1; oxalosis I
Parent terms: is a primary hyperoxaluria
Evidence codes: IAGP association of genotype and phenotype; IDA direct assay; ISO sequence orthology

Genes annotated directly (2):
- Gpt (glutamic pyruvic transaminase, soluble): treatment, IDA PMID:27239044
- Agxt (alanine-glyoxylate aminotransferase): IAGP from MouseDO; ISO from CTD; ISO from OMIM; 1 more
